regulation of centrosome cycle
Homo sapiens, miEAA, miRPathDB GO Biological process mature

microRNAs (2):
- hsa-miR-155-5p
- hsa-miR-92a-3p
